intestinal cholesterol absorption
Caenorhabditis elegans, Gene Ontology annotations

Uptake of cholesterol into the blood by absorption from the small intestine.

Identifier: GO:0030299
Parent terms: is a intestinal lipid absorption; part of lipid digestion
Aspect: biological process
Evidence codes: IBA biological aspect of ancestor

Genes annotated directly (2):
- ncr-1 (NPC intracellular cholesterol transporter 1 homolog 1): involved in, IBA
- ncr-2 (NPC intracellular cholesterol transporter 1 homolog 2): involved in, IBA
